Organism: Homo sapiens
Source: miEAA, miRTarBase mature

microRNAs (3):
- hsa-miR-17-5p
- hsa-miR-296-3p
- hsa-miR-744-5p

microRNA set: TSC2
